germ tube formation: increased
Candida albicans SC5314, Candida Genome Database phenotype annotations

Formation of an elongated evagination that develops from a yeast-form cell and continues growth to become a hyphal cell. The initiation of germ tube growth is referred to as the yeast-to-hyphal transition.

Genes whose perturbation gives this phenotype (4):
- CDC4 (SCF ubiquitin ligase complex subunit): null, homozygous diploid, classical genetics, serum-containing medium, germ tube formation is also accelerated PMID:15814839
- HSP90 (Hsp90 family chaperone): repressible, heterozygous diploid, classical genetics PMID:19327993
- RAS1 (Ras family GTPase): overexpression, homozygous diploid, classical genetics PMID:37211262
- TPS1 (alpha,alpha-trehalose-phosphate synthase (UDP-forming) TPS1): null, homozygous diploid, classical genetics, serum-containing medium at 37 deg C PMID:15777624
